# corticotropin hormone receptor binding

Organism: Mus musculus
Source: Gene Ontology annotations
Aspect: molecular function
Evidence codes: IBA biological aspect of ancestor; IEA electronic annotation; ISO sequence orthology

Binding to a corticotropin hormone receptor.

Genes annotated directly (2):
- Mrap (melanocortin 2 receptor accessory protein): enables, IBA; ISO
- Mrap2 (melanocortin 2 receptor accessory protein 2): enables, IBA; IEA; ISO

Identifier: GO:0031780
Synonyms: ACTH receptor binding; adrenocorticotropin hormone receptor binding; adrenocorticotropin receptor binding; corticotropin receptor binding
Parent terms: is a melanocortin receptor binding
